Organism: Danio rerio
Source: FishEnrichr library Phenotype GeneRIF Predicted zscore
Set type: genes predicted for the term from their co-expression with genes already linked to it

Genes (97):
- abcc6a (ATP binding cassette subfamily C member 6a)
- add3a (adducin 3 (gamma) a)
- adgra2 (adhesion G protein-coupled receptor A2)
- amotl2a (angiomotin like 2a)
- angptl2b (angiopoietin like 2b)
- aqp8a.1 (aquaporin 8a, tandem duplicate 1)
- bag3 (BAG cochaperone 3)
- bmp10 (bone morphogenetic protein 10)
- bmp2b (bone morphogenetic protein 2b)
- bmp4 (bone morphogenetic protein 4)
- cav1 (caveolin 1)
- cavin1b (caveolae associated protein 1b)
- ccdc80 (coiled-coil domain containing 80)
- ccn2a (cellular communication network factor 2a)
- cdh5 (cadherin 5)
- cnn2 (calponin 2)
- col12a1b (collagen, type XII, alpha 1b)
- col1a1b (collagen, type I, alpha 1b)
- creb3l2 (cAMP responsive element binding protein 3 like 2)
- cxcl18b (chemokine (C-X-C motif) ligand 18b)
- dpt (dermatopontin)
- dusp6 (dual specificity phosphatase 6)
- dysf (dysferlin, limb girdle muscular dystrophy 2B (autosomal recessive))
- egr1 (early growth response 1)
- ehd1b (EH domain containing 1b)
- erbb2 (erb-b2 receptor tyrosine kinase 2)
- flncb (filamin C, gamma b (actin binding protein 280))
- flt1 (fms related receptor tyrosine kinase 1)
- fn1b (fibronectin 1b)
- fosab (Fos proto-oncogene, AP-1 transcription factor subunit b)
- fosl2 (FOS like 2, AP-1 transcription factor subunit)
- foxc1a (forkhead box C1a)
- foxc1b (forkhead box C1b)
- foxo1a (forkhead box O1 a)
- gata5 (GATA binding protein 5)
- gna12a (G protein subunit alpha 12a)
- heg1 (heart development protein with EGF like domains 1)
- hspa12b (heat shock protein family A (Hsp70) member 12B)
- id1 (inhibitor of DNA binding 1, HLH protein)
- igf2b (insulin like growth factor 2b)
- il6st (interleukin 6 cytokine family signal transduce)
- ism1 (isthmin 1)
- itga5 (integrin subunit alpha 5)
- itgb1a (integrin subunit beta 1a)
- jdp2b (Jun dimerization protein 2b)
- jun (Jun proto-oncogene, AP-1 transcription factor subunit)
- kank2 (KN motif and ankyrin repeat domains 2)
- kdm6ba (lysine demethylase 6Ba)
- kdr (kinase insert domain receptor (a type III receptor tyrosine kinase))
- klf4 (KLF transcription factor 4)
- klf6a (KLF transcription factor 6a)
- krt8 (keratin 8)
- lama5 (laminin subunit alpha 5)
- loxl3b (lysyl oxidase like 3b)
- ltbp3 (latent transforming growth factor beta binding protein 3)
- macf1a (microtubule actin crosslinking factor 1a)
- mmp14a (matrix metallopeptidase 14a (membrane-inserted))
- mmp15a (matrix metallopeptidase 15a)
- mmp2 (matrix metallopeptidase 2)
- msna (moesin a)
- mvp (major vault protein)
- mych (myelocytomatosis oncogene homolog)
- myh10 (myosin, heavy chain 10, non-muscle)
- myo1cb (myosin Ic, paralog b)
- myo1ea (myosin IEa)
- net1 (neuroepithelial cell transforming 1)
- notch1b (notch receptor 1b)
- pdgfrb (platelet-derived growth factor receptor, beta polypeptide)
- pdlim7 (PDZ and LIM domain 7)
- piezo1 (piezo type mechanosensitive ion channel component 1 (Er blood group))
- pkd2 (polycystic kidney disease 2)
- plod1a (procollagen-lysine, 2-oxoglutarate 5-dioxygenase 1a)
- prdm5 (PR domain containing 5)
- ptges (prostaglandin E synthase)
- ptgs2a (prostaglandin-endoperoxide synthase 2a)
- rasl11b (RAS-like, family 11, member B)
- rhoua (ras homolog family member Ua)
- rock2a (rho-associated, coiled-coil containing protein kinase 2a)
- sdc2 (syndecan 2)
- sdc4 (syndecan 4)
- sele (selectin E)
- serpine1 (serpin peptidase inhibitor, clade E (nexin, plasminogen activator inhibitor type 1), member 1)
- socs3a (suppressor of cytokine signaling 3a)
- sparc (secreted protein, acidic, cysteine-rich (osteonectin))
- spry4 (sprouty homolog 4 (Drosophila))
- tbx18 (T-box transcription factor 18)
- tcf21 (transcription factor 21)
- tgfb3 (transforming growth factor, beta 3)
- timp2a (TIMP metallopeptidase inhibitor 2a)
- tnfrsf1a (tumor necrosis factor receptor superfamily, member 1a)
- trpv4 (transient receptor potential cation channel, subfamily V, member 4)
- urp1 (urotensin-related peptide 1)
- vclb (vinculin b)
- vegfaa (vascular endothelial growth factor Aa)
- wls (Wnt ligand secretion mediator)
- wt1b (WT1 transcription factor b)
- yap1 (Yes1 associated transcriptional regulator)

Gene list: notochord cell differentiation
